Gene set: 12687021-Table2
Species: Homo sapiens
Database: Harmonizome dataset GeneSigDB Published Gene Signatures
Study: PMID:12687021
Link: http://genesigdb.org/genesigdb/signaturedetail.jsp?signatureId=12687021-Table2
Set type: PubMedID
Association: gene-PubMedID associations by PubMedID of publication reporting gene signature
Measurement: association by data aggregation

Genes (175):
NDUFB3 TMEM68 SNRNP27 BCAT2 GTF3C5 CLCN4 ITGB8 XRN2 KLHL41 IL6ST EI24 GID8 CITED4 CT45A1 CLASP1 AP5M1 LUM CBX5 PMP22 MVD MMP14 ATIC PUS7 NDRG1 TPI1
ATG4C FHIP2B EGLN1 SMYD3 REST COL17A1 DICER1 IFT38 LYSET SLC11A2 ADRM1 ENC1 SORBS3 HAUS7 LYN ELSPBP1 SYT7 ANXA1 TUBB6 KLF16 GSK3A COX6A2 STAM2 COX8A VWF
TDG PITPNB H4C15 RPLP2 REXO2 CYC1 BST2 SURF1 POLA2 PPP2R2A RPS24 RPS3A CDK2 SRSF1 TNRC18 ME1 BRF1 AHSG WDR37 NEB TMEM248 CUX1 INTS7 NFYB SLC25A10
AMOT SLC26A2 CTBP2 PKM HSD17B2 SLC25A6 GNG11 MYO10 RBMX DCAF10 PRODH CD34 PRKDC FILIP1L ABCA2 SLC25A40 GLRX DIO2 PTH2R LYAR ZBTB7C PNPLA8 ZNF384 SUMO3 AP3B1
GIPC1 IL34 ZFR LIFR TK1 ACTA1 GPD2 CFAP251 SIAH1 EIF2S3 PPP4R1 SGTA KERA CBL VCP ERCC4 CEP70 NOL9 MORN2 SLC6A4 NMRK1 NRXN3 NCOA4 POLR2E KLF13
HSD17B8 CCT7 PPP1R26 FAM110B ALDH18A1 HLA-A TAF3 ZBTB45 RIDA FRAT1 ZNF281 C14orf119 TMEM184C C4A ADCY3 SOS2 LRR1 CGGBP1 AHI1 IFITM2 SUGCT CSNK1A1 EXOC7 ORMDL1 TANC1
NEURL1 LAPTM4B YWHAQ VAMP5 RAD54B URM1 RETREG1 PDIA6 CDV3 UBL3 DHPS ARG1 SYNJ2BP MYH1 PATL1 PDCD4 ZFP3 ZBTB5 PPM1A NUCB1 STIM1 AEBP1 ARF5 ASNSD1 WDR75
